# CUBN

Organism: Homo sapiens
Source: miEAA, miRTarBase mature

microRNAs (11):
hsa-miR-130b-5p, hsa-miR-140-5p, hsa-miR-3135b, hsa-miR-3652, hsa-miR-3973, hsa-miR-4430, hsa-miR-4760-3p, hsa-miR-520g-3p, hsa-miR-520h, hsa-miR-5590-5p, hsa-miR-607
